HSPA4 (Homo sapiens): relations recorded in MSigDB transcription factor motif sets

HSPA4 has its expression controlled by EGR1; EGR2; EGR3; ELK1; MAX [PMID 1562593, 6438521]; MYC [PMID 1562593, 6438521]; SP1.